Organism: Homo sapiens
Source: Harmonizome dataset GO Cellular Component Annotations 2023
Set type: cellular component
Association: gene-cellular component associations from curated gene annotations
Measurement: association by literature curation

Genes (11):
ANXA11, AZU1, DEFA4, HEXA, HEXB, MPO, OLFM4, SNAP23, STX3, STX7, STXBP2

Gene set: primary lysosome
A lysosome before it has fused with a vesicle or vacuole. (Gene Ontology, GO_0005766)
Link: http://amigo.geneontology.org/amigo/term/GO:0005766
